recombinase activating gene 1 deficiency
Homo sapiens, Rat Genome Database disease ontology annotations

A severe combined immunodeficiency that is the result of a mutation on Chromosome 6 RAG1 gene involving genetic rearrangement of both the T- and B-lymphocyte receptor genes.

Identifier: DOID:0060011
Parent terms: is a severe combined immunodeficiency
Evidence codes: IAGP association of genotype and phenotype

Genes annotated directly (1):
- RAG1 (recombination activating 1): IAGP from ClinVar; IAGP from ClinVar PMID:10891452; IAGP from ClinVar PMID:11313270; 6 more
